CUX1 (cut like homeobox 1)
Homo sapiens, ChEA3 tissue library, adipose

Content: genes co-expressed with the factor in samples of this tissue

Co-expressed genes (300):
MARK4, NCOR2, MLLT1, ARHGAP1, MAML1, MEF2D, CCDC120, USP11, GTF2IRD1, EPN1, IFT140, ANKRD11, MYH9, HCFC1, SEC16A, GLG1, RFX1, SMARCA4, BCL9, SAMD4B, BICRA, EIF4G1, CNOT3, ZNF213, ZFP64,
CELSR2, CHD4, LRP10, ZSWIM4, LRRC56, RAI1, MRTFA, WDTC1, PRKCSH, TSC2, SLC9A1, RUSC2, ACVR1B, TMEM8B, ZNF362, RAB11FIP3, BAIAP2, ATP6V0C, NECTIN2, GORASP2, KRABD3, DCLK2, SAFB, LTBP3, CAMTA2,
ABL1, RRBP1, EPHA2, GATA6, TM9SF4, WWC3, ADAMTS7, MNT, BRD4, TERF2, PRR12, PLXNA3, CCN1, GLIS2, UBN1, TECPR2, CHERP, ZDHHC1, SAFB2, FBRS, DNM2, PCGF2, PRRC2A, ATG9A, POLR2A,
CDC42BPB, ATXN2L, MGRN1, PIP5K1C, GGA3, GATAD2A, ATN1, DENND1A, OTUD5, GTF2F1, ZNF282, ZFPM1, PTPN23, HEG1, MED12, RNF216, LRSAM1, MAN2B2, TMEM234, COX19, ERC1, PHF20, GIT1, SYNGAP1, TRIM11,
HSPG2, CNNM3, MAPKAPK2, DLG5, ADGRA2, TGFB1I1, RP11-468E2.4, GGT5, CEACAM19, KLC1, TNRC18, NACC2, RERE, MAST2, SETD1A, PITPNM2, ZNF609, CCNK, EBF4, ZBTB47, PODNL1, ABCC1, SAP130, SRCAP, ELL,
RTN2, MN1, PACS1, CNOT12, PLEKHA4, MELTF, PDE4A, TMEM25, LAMB2, ZNF707, EPS15L1, MEN1, MORN1, INPPL1, NEO1, MTCL2, FZR1, MPP2, SEMA4C, LARP1, ANTXR1, IGF1R, ARHGAP23, BRPF3, WHRN,
AARS1, WBP2, PHF2, POM121, PLXND1, RANBP3, POM121C, PCNT, NDST2, ZNF142, ATP13A2, CCDC9, MEGF8, FKRP, CCDC102A, GBF1, SLC16A4, ACTN4, RARA, FBF1, TRAPPC9, PELP1, PCSK4, PRRC2B, MAFG,
CTB-50L17.10, MYH10, BCL9L, SART3, CCAR2, RADIL, ANKS3, CIZ1, PLXNB2, ANKRD52, SSH1, KATNIP, ARHGAP35, LRCH4, FBLN2, MFGE8, BRD1, RAVER1, FIP1L1, PPIL2, CLSTN1, TAB1, ZNF764, PHRF1, SIPA1L1,
ZNF346, FBLIM1, DVL3, ABC7-42404400C24.1, TMEM39B, ATP11A, SNAPC4, KCTD15, HSF2BP, TICAM1, CLCN2, APC2, ARHGEF11, TP53, PCNX3, TTLL4, SPAG4, MEGF6, DCTN1, RPTOR, THRAP3, INMT-MINDY4, INTS1, MAP3K3, PLCD3,
CTF1, DOT1L, KDM4B, RPL28, KIFC3, NPHP4, MAP7D1, DEPDC5, SCAMP4, GMEB2, BAHCC1, ZMYM3, HUWE1, OSBPL5, CACNB3, PPP6R1, PPFIBP2, ZC3H7B, DAGLA, COL4A2, LAMC3, CIC, QSOX1, ENTREP3, SLC41A1,
PRPF40B, TMEM131, C2CD2L, MED25, ABTB2, PABPC1L, EVC2, GAL3ST1, RAB3IL1, NDOR1, SYS1-DBNDD2, PPP1R26, DGKG, GLI2, GAK, PAK4, C19orf47, NFASC, MLXIP, TCOF1, PEDS1, ATP13A1, CABIN1, UNC5B, CDC42EP1,
SMARCC1, ARPC4-TTLL3, ABCA2, RTKN, UBA1, DGCR2, SWSAP1, ITGA11, TBC1D22B, PROSER2, RABL6, RILPL1, LATS2, AP2A2, NCKAP5L, VTN, PLEKHM1, WNK3, CNTROB, DENND2B, PI4KA, PHF21A, RELA, ADCY3, TBKBP1
